Organism: Homo sapiens
Source: Harmonizome dataset HMDB Metabolites of Enzymes
Set type: metabolite
Association: protein-metabolite associations by manual literature curation
Measurement: association by literature curation

Genes (34):
APOA5, PNLIPRP1, MOGAT2, LIPC, LIPE, PNPLA4, PLB1, P4HB, LIPF, CEL, MOGAT3, PNPLA3, CETP, MTTP, APOE, LIPA, PNLIPRP2, CPT1B, MGLL, MOGAT1, LPL, DGAT1, APOC3, CD36, CES1,
DGAT2, SLC27A1, PNLIP, CPT2, APOA4, CPT1A, APOB, APOA1, LIPG

Gene list: TG(15:0/20:3n6/16:1(9Z))
Link: http://www.hmdb.ca/metabolites/HMDB43489
